Organism: Mus musculus
Source: Gene Ontology annotations
Aspect: molecular function
Evidence codes: IEA electronic annotation; ISO sequence orthology; ISS sequence or structural similarity

Genes annotated directly (4):
- Slc16a12 (solute carrier family 16 (monocarboxylic acid transporters), member 12): enables, ISS; ISO; IEA
- Slc16a9 (solute carrier family 16 (monocarboxylic acid transporters), member 9): enables, ISS; ISO; IEA
- Slc6a13 (solute carrier family 6 (neurotransmitter transporter, GABA), member 13): enables, ISO; IEA
- Slc6a8: enables, ISO

GO term: creatine transmembrane transporter activity
Enables the transfer of creatine from one side of a membrane to the other. Creatine is a compound synthesized from the amino acids arginine, glycine, and methionine that occurs in muscle.
Identifier: GO:0005308
Parent terms: is a monocarboxylic acid transmembrane transporter activity; is a modified amino acid transmembrane transporter activity
Child terms with annotated genes: creatine:sodium symporter activity (1)
